Organism: Homo sapiens
Source: miEAA, miRTarBase mature

microRNAs (22):
hsa-miR-143-5p, hsa-miR-1976, hsa-miR-3145-5p, hsa-miR-3680-5p, hsa-miR-4279, hsa-miR-4722-3p, hsa-miR-4727-5p, hsa-miR-483-3p, hsa-miR-498-5p, hsa-miR-5001-3p, hsa-miR-520a-5p, hsa-miR-525-5p, hsa-miR-5698, hsa-miR-6499-3p, hsa-miR-6727-3p, hsa-miR-6738-3p, hsa-miR-6747-3p, hsa-miR-6777-3p, hsa-miR-6778-3p, hsa-miR-6791-3p, hsa-miR-6829-3p, hsa-miR-6836-3p

microRNA set: AGMO
